Organism: Homo sapiens
Source: miEAA, miRTarBase mature

microRNAs (1):
hsa-miR-335-5p

microRNA set: PLPPR5
